microRNA set: Shroom2
Species: Mus musculus
Database: miEAA, NPInter mature

microRNAs (8):
- mmu-miR-1927
- mmu-miR-125b-2-3p
- mmu-miR-29c-3p
- mmu-miR-29b-3p
- mmu-miR-717
- mmu-miR-29a-3p
- mmu-miR-466f-3p
- mmu-miR-376b-3p
